Gene set: CHP212
Species: Homo sapiens
Database: Harmonizome dataset DepMap CRISPR Gene Dependency
Link: https://depmap.org/portal/cell_line/ACH-000120
Set type: cell line
Association: gene-cell line associations by sensitivity of cell line to gene knockdown
Measurement: relative cell proliferation

Genes (549):
MND1, AFMID, MRC2, CYBC1, PARVB, SMAD1, ADGRA1, FAM20A, TRIB2, ANKRD62, PSMC3IP, NRN1L, TPD52L3, SSTR2, PHLPP2, ADGRG1, AGXT, G6PC1, HAND2, TBX18, SPOCK1, CARD8, ZNF467, GSTA3, DEAF1,
ENG, TBX2, IPO4, SLC38A7, SPEN, SLC11A1, TCF4, RPS6KA3, CD164L2, PPP1R27, SEC23IP, PHC3, PRKCE, GPRC5C, MIA3, OAT, SPHK1, SYNGR2, PGCKA1, SDCBP, ANKRD40, ZACN, PHOX2B, OR4E2, GSTA1,
ZBTB18, FOXK2, PLD2, TERF2IP, NMUR1, RAI14, GABRP, CYGB, ELANE, PCTP, HLF, PDE6B, RAB11FIP5, ARL14EP, TPPP3, TECTA, ATP8B2, SFTPA2, KCNS1, OR10K1, MAFG, RBFOX3, RBBP7, TBKBP1, ZNF324,
BCAT1, MYCN, RUSC1, TRAPPC12, SLC38A10, CBX2, RCE1, SEC24D, SAR1A, WWC2, HDAC2, OR2S2, ALDH16A1, LRIG1, TBX3, ESPNL, SLC25A17, ARHGAP1, IRS1, CYB561, SASH1, TMSB4X, MLKL, USP32, TRAF7,
RHBDL2, IPO5, ANKRD33B, BAZ1A, DNAJB1, SLC60A2, NFKBIA, KRT28, NHLH2, PEAK3, PTGR3, C19orf47, FABP6, KBTBD12, SLC25A23, BCL2L2, MKS1, PHF19, LGALS3BP, CD79B, SDK2, RALBP1, TDRD10, ABCA5, FSCN2,
SLC35G1, PTF1A, NARF, NRAS, GOLGA7, OR8B8, TSNAXIP1, RMDN1, EZH2, SIVA1, SURF4, PHAF1, RCSD1, PHF3, RTL5, CYP1A1, FKBP9, SRPX2, ATRX, SLCO2A1, OR56A3, CLPS, PDIA4, ADAMTSL4, TLE2,
ISL1, NONO, SLC26A6, CADM3, RTL9, ZNF701, NAIF1, NUP37, GRK4, NCF1, ALPI, STUM, ERCC1, RAF1, OR1Q1, CHD3, MTA3, ZFYVE19, PEBP1, C20orf144, ALG3, CRACDL, RNASE1, KRT86, RASL12,
OR5W2, CTSH, ULK1, HLA-DMA, DUS2, IL17RD, ZNF200, PSME3, PITPNA, WWP2, BPNT1, DBI, SREK1, NICN1, CMTM4, DYRK1A, KAT14, TRMU, FBF1, VASN, ARRDC2, ZDHHC22, CHRM4, SH3GLB2, SERPINB6,
RNF183, RAPSN, ZNF280C, MYSM1, CCL4, MESP2, MMP21, GMEB1, SECISBP2L, SMIM2, ZNF648, CPA2, AMPD1, NECTIN4, ARHGAP33, PCED1A, DPEP2, EPHB2, MDM4, C11orf71, CA10, OR5M9, BEND5, HOXA5, PCM1,
TOX, ATG16L1, ZBED6, ACSF2, VEZF1, ZBTB47, ANAPC7, CD276, RAB40B, VSIR, RNF126, TOR1B, HAGHL, EPHA2, IL4I1, CPT1B, TMEM39A, ZNF251, LRRN2, BEND4, AKTIP, EML6, SPECC1L, PSPN, C2orf42,
ACP3, MPP7, THEM6, HRH4, CNPY2, ATXN2, EPB41L5, CXCL5, TDP2, CYP2D6, ING5, ABI2, HBQ1, RNF208, VIPR2, TRIP13, OR2M7, SUMO1, MIDN, AGAP1, BAALC, DCP1B, INPP1, CES3, CFAP69,
PCGF2, SNX11, GNAQ, UBE2J2, DMTF1, HPDL, PHKG2, HAT1, CALHM3, PMP2, TPBGL, TCTA, CEP97, OR5F1, MYPN, LHFPL4, LACTB2, ZC3HC1, CDKAL1, SWT1, HOXC12, ARSL, ADO, PIWIL4, DDHD1,
MAD1L1, SHOC2, SCPEP1, DAXX, ZSCAN22, ZNF408, KLF11, NOG, PSEN2, OSGEPL1, HDGF, BRD7, MAP3K1, IER3IP1, OR2H1, DIO3, KRTAP19-3, OR4C12, APOBR, PPP1R13L, NENF, ZNF750, PPP3R2, FLT3LG, RBM12,
HPS5, MT1F, HNRNPLL, EPC1, LRRC15, GNAS, TSHB, PCDH8, PCED1B, SORL1, DNAJC19, LGR6, SCN3B, PKN3, MTSS2, PPM1D, OR1E1, TMEM63A, MED13L, TMEM14C, ADAMTS15, MBNL2, PRRG2, SYNCRIP, SMAD4,
KDM1B, LIN54, AMPH, XRCC1, MTUS1, HRG, SMIM14, ALG12, RNASEH2A, MTA1, GPR142, SNRPA, AGO3, RGL4, HELZ, CNIH1, SAMD5, DGKZ, ACD, TCF23, CFAP91, PRKCA, EXOC3L2, CPSF4L, KRT6A,
CHST6, ATP2B4, PPM1G, UCK1, DPRX, WIZ, WSB2, C2CD4D, HLA-DRB1, CYLC2, LRRK2, FSTL5, FGF23, CDK5R2, CEMP1, LRSAM1, EXOC2, ENHO, NCMAP, NHERF4, USP2, PRICKLE2, SCAND1, TOM1L1, JADE3,
KLHL28, PITX1, COLEC12, ZNF397, TEX14, PRRC2C, OR4D2, ZNF786, ST6GALNAC1, MKLN1, ZNF446, LYRM1, FDX1, TXLNG, TNFRSF10A, ASCL5, APBB1IP, GID8, SETD9, RHBDF2, ACVRL1, NGF, FOLR1, OR52K1, CLN3,
ARHGAP12, STARD3, AKAP1, TAF11, CH25H, ZBTB3, CFAP263, CHD1, CFAP45, ANKRD52, EED, KLHL11, TTC17, SLC51B, TRAPPC2L, MAP1LC3B2, AP3S1, ADRM1, PXDNL, TPST2, CSRNP2, ZNF326, MCHR1, SYNGR1, CLDN6,
PGAP2, OSBPL7, H1-7, MAGEB18, DPM2, UBE3D, PRR23A, CITED2, ARFGAP3, SMIM29, REST, S1PR2, LRRC30, CUEDC1, OR5T1, KIF27, MAP10, DOT1L, CPNE3, GOLGA8M, EVX2, MEAF6, CDIN1, SMIM1, EIF4EBP1,
TLCD3A, PHLDB1, MARCHF1, MDGA2, KRTAP4-3, CYBRD1, TOX4, PRCC, SPMIP2, LRRC45, BZW1, RGS21, CEP63, HINT2, MRO, MS4A3, CNOT12, RAB1A, MED25, NFE2L1, TRIM6, PRAP1, NET1, FRMD7, AAAS,
TULP1, CTDSP2, PPP1R12B, UBE2Q1, NKX2-5, PCDHB3, BRPF1, GSTM3, TMEM179, ZNF646, SMUG1, EFHC2, MAGEA1, PGAM2, TYR, CHCHD10, PPP1R14D, FBXL19, PCDHB8, RAD51AP1, KRT33A, LCAT, CPNE2, ATP5MGL, DNAJC2,
NEURL1B, KCNJ5, CALN1, F7, ZNF587, TTC23L, PIAS4, GPX8, C17orf58, PRR11, TRPC6, RNASE3, CATSPER3, NSMF, ADIPOR1, SHBG, CCP110, GNG4, APC, ADH5, COL8A1, FHIP2B, SOCS7, FAM234A
